# mesenchymal cell differentiation involved in kidney development

Organism: Homo sapiens
Source: Harmonizome dataset GO Biological Process Annotations
Set type: biological process
Association: gene-biological process associations from curated gene annotations
Measurement: association by literature curation

The process in which relatively unspecialized cells acquire specialized structural and/or functional features that characterize the mesenchymal cells of the kidney as it progresses from its formation to the mature state. (Gene Ontology, GO_0072161)

Genes (8):
OSR1, SIX2, TCF21, WNT4, BMP4, PAX2, AMER1, STAT1

Link: http://amigo.geneontology.org/amigo/term/GO:0072161
